Organism: Danio rerio
Source: Alliance of Genome Resources disease annotations
Evidence codes: IEA electronic annotation

Associated genes (2):
- atg16l1 (autophagy related 16 like 1): implicated via orthology, IEA based on ATG16L1 (Hsa), Atg16 (Dme), Atg16l1 (Mmu)
- atg16l2 (autophagy related 16 like 2): implicated via orthology, IEA based on Atg16 (Dme)

Disease: inflammatory bowel disease 10
An inflammatory bowel disease that has material basis in variation in the ATG16L1 gene on chromosome 2q37.
Identifier: DOID:0110885
Synonyms: ATG16L1-RELATED CONDITION; IBD10; inflammatory bowel disease (Crohn disease) 10
Parent terms: is a monogenic disease; is a inflammatory bowel disease
